Organism: Dictyostelium discoideum
Source: Gene Ontology annotations
Aspect: molecular function
Evidence codes: IBA biological aspect of ancestor

Genes annotated directly (1):
- DDB_G0272484 (HD phosphohydrolase domain-containing protein): enables, IBA

GO term: dGTPase activity
Catalysis of the reaction: dGTP + H2O = 2'-deoxyguanosine + 2 H+ + triphosphate.
Identifier: GO:0008832
Synonyms: deoxyguanosinetriphosphate triphosphohydrolase activity
Parent terms: is a triphosphoric monoester hydrolase activity
